Organism: Homo sapiens
Source: Rat Genome Database Pathway Ontology annotations
Evidence codes: EXP inferred from experiment

Genes annotated directly: EXP from SMPDB (33):
- SLC6A4 (solute carrier family 6 member 4)
- KCNIP2 (potassium voltage-gated channel interacting protein 2)
- KCND2 (potassium voltage-gated channel subfamily D member 2)
- GRIN2A (glutamate ionotropic receptor NMDA type subunit 2A)
- CES1 (carboxylesterase 1)
- CACNA2D2 (calcium voltage-gated channel auxiliary subunit alpha2delta 2)
- CACNB1 (calcium voltage-gated channel auxiliary subunit beta 1)
- ATP1A1 (ATPase Na+/K+ transporting subunit alpha 1)
- CES2 (carboxylesterase 2)
- ADRA1A (adrenoceptor alpha 1A)
- ATP1B3 (ATPase Na+/K+ transporting subunit beta 3)
- CHRNA4 (cholinergic receptor nicotinic alpha 4 subunit)
- GRIN3A (glutamate ionotropic receptor NMDA type subunit 3A)
- ATP1A2 (ATPase Na+/K+ transporting subunit alpha 2)
- ATP1B4 (ATPase Na+/K+ transporting family member beta 4)
- SCN10A (sodium voltage-gated channel alpha subunit 10)
- SCN1B (sodium voltage-gated channel beta subunit 1)
- ATP1A4 (ATPase Na+/K+ transporting subunit alpha 4)
- ATP1B1 (ATPase Na+/K+ transporting subunit beta 1)
- HTR1A (5-hydroxytryptamine receptor 1A)
- DRD1 (dopamine receptor D1)
- ATP1A3 (ATPase Na+/K+ transporting subunit alpha 3)
- SLC6A3 (solute carrier family 6 member 3)
- CACNA1A (calcium voltage-gated channel subunit alpha1 A)
- FXYD2 (FXYD domain containing ion transport regulator 2)
- SLC6A2 (solute carrier family 6 member 2)
- OPRM1 (opioid receptor mu 1)
- POMC (proopiomelanocortin)
- ATP1B2 (ATPase Na+/K+ transporting subunit beta 2)
- BCHE (butyrylcholinesterase)
- GRIN1 (glutamate ionotropic receptor NMDA type subunit 1)
- PCSK2 (proprotein convertase subtilisin/kexin type 2)
- CHRNB2 (cholinergic receptor nicotinic beta 2 subunit)

Pathway: heroin pharmacodynamics pathway
The pathway of heroin-target interaction and of the biochemical or physiological responses to drug. Heroin is an opioid painkiller and a narcotic. Genetic variations can cause differences in the response of the organism to the drug.
Identifier: PW:0002560
Parent terms: is a heroin drug pathway
